# host-mediated perturbation of viral genome replication

Organism: Gallus gallus
Source: Gene Ontology annotations
Aspect: biological process
Evidence codes: IEA electronic annotation

A process in which a host organism alters or subverts viral genome replication.

Genes annotated directly (1):
- NUCKS1 (nuclear casein kinase and cyclin dependent kinase substrate 1): involved in, IEA

Further genes annotated to more specific terms (7):
- A0A8V0ZS95
- YTHDC2 (YTH domain containing 2)
- HSPA8 (heat shock protein family A (Hsp70) member 8)
- TBC1D20 (TBC1 domain family member 20)
- STOM (stomatin)
- EEF1A1 (eukaryotic translation elongation factor 1 alpha 1)
- ZFYVE1 (zinc finger FYVE-type containing 1)

Identifier: GO:0044827
Synonyms: modulation by host of viral genome replication; regulation by host of viral genome reproduction
Parent terms: is a host-mediated perturbation of viral process
Child terms with annotated genes: host-mediated activation of viral genome replication (8)
